phosphatidylinositol-4-phosphate binding (GO:0070273)
Caenorhabditis elegans, WormEnrichr library Coexpression Predicted GO Molecular Function 2018

Set type: genes predicted for the term from their co-expression with genes already linked to it

Genes (56):
- lst-4 (PX domain-containing protein;Sorting nexin lst-4)
- pos-1 (RNA-binding protein pos-1)
- ipla-2 (Intracellular phospholipase A2)
- evl-18 (Cell division control protein 45 homolog)
- mex-6 (Zinc finger protein mex-6)
- cdc-25.1 (M-phase inducer phosphatase cdc-25.1)
- slfl-5 (Tr-type G domain-containing protein)
- pdk-1 (3-phosphoinositide-dependent protein kinase 1)
- trk-1 (Protein kinase domain-containing protein)
- T04C9.1 (Rho GTPase-activating protein 26;SH3 domain-containing protein)
- drp-1 (Dynamin-1-like protein drp-1)
- F02E9.7 (Tartrate-resistant acid phosphatase type 5)
- mtm-6 (Phosphatidylinositol-3,5-bisphosphate 3-phosphatase MTMR6;phosphatidylinositol-3,5-bisphosphate 3-phosphatase)
- hpr-17 (uncharacterized protein)
- F56F11.4 (AAA+ ATPase domain-containing protein)
- nstp-1 (UAA transporter)
- bath-42 (BTB and MATH domain-containing protein 42)
- Y48G8AL.15 (nucleoside-diphosphate kinase)
- rpt-5 (26S protease regulatory subunit 6A)
- pmr-1 (Calcium-transporting ATPase)
- Y52B11A.4 (GTP-binding protein GEM)
- daf-2 (Insulin-like receptor subunit beta;Protein kinase domain-containing protein;receptor protein-tyrosine kinase)
- jmjd-2 (Lysine-specific demethylase 4)
- eri-1 (3'-5' exonuclease eri-1)
- mom-2 (Protein mom-2)
- unc-31 (Calcium-dependent secretion activator)
- npr-17 (putative G-protein coupled receptor C06G4.5)
- patr-1 (Protein PAT1 homolog 1)
- C55B6.1 (Carbohydrate kinase FGGY C-terminal domain-containing protein;Glycerol kinase)
- dvc-1 (DNA-dependent metalloprotease dvc-1)
- rcor-1 (REST corepressor rcor-1)
- kin-4 (non-specific serine/threonine protein kinase)
- unc-80 (Protein unc-80)
- fsn-1 (F-box/SPRY domain-containing protein 1)
- akt-1 (Serine/threonine-protein kinase akt-1)
- C56C10.9 (45 kDa calcium-binding protein)
- kcnl-3 (Small conductance calcium-activated potassium channel-like protein 3)
- ergo-1 (Piwi domain-containing protein;Piwi-like protein ergo-1)
- Y73B6BL.29 (tRNA pseudouridine synthase)
- gld-3 (Defective in germ line development protein 3)
- ythc-2 (putative ATP-dependent RNA helicase spindle-E)
- Y48E1C.2 (carnosine N-methyltransferase)
- sms-1 (Phosphatidylcholine:ceramide cholinephosphotransferase 1)
- ced-7 (ABC transporter ced-7;ABC transporter domain-containing protein)
- ZK524.4 (SNF-related serine/threonine-protein kinase)
- scrm-1 (Phospholipid scramblase)
- edc-3 (DFDF domain-containing protein)
- tbc-8 (Rab GTPase-activating protein tbc-8)
- zyg-11 (Early embryogenesis protein zyg-11)
- dcap-2 (m7GpppN-mRNA hydrolase dcap-2)
- tbc-10 (Rab-GAP TBC domain-containing protein)
- zer-1 (Zyg eleven-related protein 1)
- zipt-1 (Zrt (ZRT), Irt- (IRT-) like Protein Transporter)
- bath-44 (BTB domain-containing protein)
- spn-4 (RRM domain-containing protein)
- cpna-3 (VWFA domain-containing protein)
